Organism: Mus musculus
Source: Gene Ontology annotations
Aspect: biological process
Evidence codes: IBA biological aspect of ancestor; IDA direct assay; IEA electronic annotation; IGI genetic interaction; IMP mutant phenotype; ISO sequence orthology; ISS sequence or structural similarity

Genes annotated directly (18):
- Ank2 (ankyrin 2, brain): involved in, ISO
- Atg5 (autophagy related 5): acts upstream of or within, IMP (regulates release of sequestered calcium ion into cytosol) PMID:24185898
- Coro1a (coronin, actin binding protein 1A): acts upstream of or within, IGI with Ngf PMID:24270184
- Cyba (cytochrome b-245, alpha polypeptide): acts upstream of or within, IMP (regulates release of sequestered calcium ion into cytosol) PMID:24185898
- Diaph1 (diaphanous related formin 1): involved in, IEA; ISO
- Itgb3 (integrin beta 3): involved in, ISO; IEA
- Kcnk16 (potassium channel, subfamily K, member 16): involved in, IMP PMID:29402588; IEA; ISO
- Lime1 (Lck interacting transmembrane adaptor 1): acts upstream of or within, IMP PMID:16249387
- Lyn (Lyn proto-oncogene, Src family tyrosine kinase): acts upstream of or within, IGI with Fcrl5 (regulates release of sequestered calcium ion into cytosol) PMID:23509253 | involved in, ISO
- Ms4a2 (membrane-spanning 4-domains, subfamily A, member 2): involved in, ISO
- Ngf (nerve growth factor): acts upstream of or within, IGI with Coro1a PMID:24265601
- Prkce (protein kinase C, epsilon): acts upstream of or within, IMP (occurs in macrophage; occurs in peritoneal cavity) PMID:15905535; IDA PMID:23479225
- Prkd1 (protein kinase D1): acts upstream of or within, IDA PMID:23479225
- Ptk2b (PTK2 protein tyrosine kinase 2 beta): involved in, IMP PMID:12960403
- Ptpn6 (protein tyrosine phosphatase, non-receptor type 6): acts upstream of or within, IGI with Fcrl5 (regulates release of sequestered calcium ion into cytosol) PMID:23509253
- Tmem38a (transmembrane protein 38A): involved in, ISS
- Tmem38b (transmembrane protein 38B): involved in, ISS
- Ubash3b (ubiquitin associated and SH3 domain containing, B): acts upstream of or within, IMP (regulates release of sequestered calcium ion into cytosol) PMID:20585042 | involved in, IBA

Further genes annotated to more specific terms (63):
- Fkbp1b (FK506 binding protein 1b)
- Cacna1c (calcium channel, voltage-dependent, L type, alpha 1C subunit)
- Drd1 (dopamine receptor D1)
- Hrc (histidine rich calcium binding protein)
- P2ry6 (pyrimidinergic receptor P2Y, G-protein coupled, 6)
- Cxcl10 (C-X-C motif chemokine ligand 10)
- Mettl21c (methyltransferase 21C, AARS1 lysine)
- Plcg1 (phospholipase C, gamma 1)
- Trdn (triadin)
- Fcrl5 (Fc receptor-like 5)
- Aplnr (apelin receptor)
- Casq1 (calsequestrin 1)
- Dhrs7c (dehydrogenase/reductase 7C)
- Gsto1 (glutathione S-transferase omega 1)
- Ptgdr2 (prostaglandin D2 receptor 2)
- Bdkrb1 (bradykinin receptor, beta 1)
- Gper1 (G protein-coupled estrogen receptor 1)
- Jph3 (junctophilin 3)
- Calm1 (calmodulin 1)
- Trpc1 (transient receptor potential cation channel, subfamily C, member 1)
- Snca (synuclein, alpha)
- Thy1 (thymus cell antigen 1, theta)
- Nol3 (nucleolar protein 3 (apoptosis repressor with CARD domain))
- Il13 (interleukin 13)
- Xcl1 (chemokine (C motif) ligand 1)
- Camk2d (calcium/calmodulin-dependent protein kinase II, delta)
- Cxcl9 (C-X-C motif chemokine ligand 9)
- Clec4b1 (C-type lectin domain family 4, member b1)
- Calml3 (calmodulin-like 3)
- Casq2 (calsequestrin 2)
- Fkbp1a (FK506 binding protein 1a)
- F2r (coagulation factor II thrombin receptor)
- Calm3 (calmodulin 3)
- Chd7 (chromodomain helicase DNA binding protein 7)
- Pde4d (phosphodiesterase 4D, cAMP specific)
- Akap6 (A kinase anchor protein 6)
- Bax (BCL2-associated X protein)
- Pdpk1 (3-phosphoinositide dependent protein kinase 1)
- Tgfb1 (transforming growth factor, beta 1)
- Pkd2 (polycystin 2, transient receptor potential cation channel)
- Npsr1 (neuropeptide S receptor 1)
- Gpr39 (G protein-coupled receptor 39)
- Pln (phospholamban)
- F2 (coagulation factor II)
- Ednra (endothelin receptor type A)
- Jsrp1 (junctional sarcoplasmic reticulum protein 1)
- Sri (sorcin)
- Slc8a1 (solute carrier family 8 (sodium/calcium exchanger), member 1)
- Cd19 (CD19 antigen)
- Tgfb2 (transforming growth factor, beta 2)
- F2rl3 (F2R like thrombin or trypsin receptor 3)
- Dmd (dystrophin, muscular dystrophy)
- Cx3cl1 (C-X3-C motif chemokine ligand 1)
- Cemip (cell migration inducing protein, hyaluronan binding)
- Lhcgr (luteinizing hormone/choriogonadotropin receptor)
- Abl1 (Abl proto-oncogene 1, non-receptor tyrosine kinase)
- Selenon (selenoprotein N)
- Calm2 (calmodulin 2)
- Cxcr3 (C-X-C motif chemokine receptor 3)
- Gstm7 (glutathione S-transferase, mu 7)
- Ryr2 (ryanodine receptor 2, cardiac)
- Capn3 (calpain 3)
- Ntsr1 (neurotensin receptor 1)

GO term: regulation of release of sequestered calcium ion into cytosol
Any process that modulates the frequency, rate or extent of the release into the cytosolic compartment of calcium ions sequestered in the endoplasmic reticulum or mitochondria.
Identifier: GO:0051279
Synonyms: regulation of calcium ion (Ca2+) mobilization; regulation of calcium mobilization; regulation of cytoplasmic release of sequestered calcium ion (Ca2+); regulation of cytoplasmic release of stored calcium ion (Ca2+); regulation of release of stored calcium ion (Ca2+) into cytoplasm; regulation of release of stored calcium ion (Ca2+) into cytosol
Parent terms: is a regulation of calcium ion transmembrane transport
Regulates: regulates release of sequestered calcium ion into cytosol
Child terms with annotated genes: regulation of release of sequestered calcium ion into cytosol by sarcoplasmic reticulum (28); negative regulation of release of sequestered calcium ion into cytosol (11); positive regulation of release of sequestered calcium ion into cytosol (36); regulation of ryanodine-sensitive calcium-release channel activity (7)
